Organism: Homo sapiens
Source: Enrichr library OMIM Disease
Set type: genes associated with a disease
Resource: http://www.omim.org/downloads

Genes (16):
ASB10, CYP1B1, FOXC1, GLC1B, GLC1C, GLC1D, GLC1I, GLC1J, GLC1K, GLC1M, GLC3B, LMX1B, MYOC, OPA1, OPTN, WDR36

Gene set: glaucoma
